Organism: Gallus gallus
Source: Gene Ontology annotations
Aspect: biological process
Evidence codes: IBA biological aspect of ancestor; IEA electronic annotation

Genes annotated directly (4):
- SELENOI2 (selenoprotein I 2): involved in, IBA
- PCYT2 (phosphate cytidylyltransferase 2, ethanolamine): involved in, IEA; IBA
- ETNK1 (ethanolamine kinase 1): involved in, IBA
- ETNK2 (ethanolamine kinase 2): involved in, IBA

Genes annotated directly: involved in, IBA; IEA (4):
CEPT1, SELENOI, CHKA, PISD

GO term: phosphatidylethanolamine biosynthetic process
The chemical reactions and pathways resulting in the formation of phosphatidylethanolamine, any of a class of glycerophospholipids in which a phosphatidyl group is esterified to the hydroxyl group of ethanolamine.
Identifier: GO:0006646
Synonyms: phosphatidylethanolamine anabolism; phosphatidylethanolamine biosynthesis; phosphatidylethanolamine formation; phosphatidylethanolamine synthesis
Parent terms: is a phosphatidylethanolamine metabolic process; is a glycerophospholipid biosynthetic process
